Organism: Xenopus tropicalis
Source: Gene Ontology annotations
Aspect: molecular function
Evidence codes: IBA biological aspect of ancestor

Genes annotated directly: enables, IBA (6):
psmc1 psmc2 psmc3 psmc4 psmc5 psmc6

GO term: proteasome-activating activity
Catalysis of the reaction: ATP + H2O = ADP + phosphate, which promotes unfolding of protein substrates, and channel opening of the core proteasome.
Identifier: GO:0036402
Synonyms: ATPase involved in positive regulation of proteasomal protein catabolic process; proteasomal ATPase activity; proteasome-activating ATPase activity
Parent terms: is a polypeptide conformation or assembly isomerase activity; is a ATP-dependent activity
